# Hyperlipidemias

Organism: Homo sapiens
Source: Comparative Toxicogenomics Database

Marker or mechanism genes (18):
- APOE (apolipoprotein E): PMID 11947894, 12871831, 20530721, 20937366
- CETP (cholesteryl ester transfer protein): PMID 10519734
- LMX1B (LIM homeobox transcription factor 1 beta): PMID 20199424
- APOB (apolipoprotein B): PMID 17658632
- APC (APC regulator of Wnt signaling pathway): PMID 17546600
- LDLR (low density lipoprotein receptor): PMID 11947894, 25619500
- ADRB2 (adrenoceptor beta 2): PMID 16027735
- LEPR (leptin receptor): PMID 25222487, 33345901
- CES1G: PMID 24597639
- PPARGC1B (PPARG coactivator 1 beta): PMID 17932310
- NEIL1 (nei like DNA glycosylase 1): PMID 21285402
- LIPC (lipase C, hepatic type): PMID 1883393
- ADRB3 (adrenoceptor beta 3): PMID 16027735
- NOS3 (nitric oxide synthase 3): PMID 11457755
- IRS1 (insulin receptor substrate 1): PMID 10591678
- A: PMID 25620042
- LPL (lipoprotein lipase): PMID 17658632
- ABCB1A: PMID 24502637

Therapeutic target genes (2):
- GCG (glucagon): PMID 69995
- PPARA (peroxisome proliferator activated receptor alpha): PMID 21640707

Identifier: MESH:D006949
